Organism: Homo sapiens
Source: Enrichr library lncHUB lncRNA Co-Expression
Set type: genes whose expression correlates most with the named gene across public RNA-seq samples
Resource: https://amp.pharm.mssm.edu/lnchub/

Genes (100):
- SNAP47 (synaptosome associated protein 47)
- PAM16 (presequence translocase associated motor 16)
- JMJD4 (jumonji domain containing 4)
- C19orf73 (chromosome 19 open reading frame 73)
- GPHRB (golgi pH regulator B)
- ADCK5 (aarF domain containing kinase 5)
- URGCP-MRPS24 (URGCP-MRPS24 readthrough)
- TFAP4 (transcription factor AP-4)
- PPP1R35 (protein phosphatase 1 regulatory subunit 35)
- MDH2 (malate dehydrogenase 2)
- FLAD1 (flavin adenine dinucleotide synthetase 1)
- METTL25B (methyltransferase like 25B)
- ALG3 (ALG3 alpha-1,3- mannosyltransferase)
- DPM3 (dolichyl-phosphate mannosyltransferase subunit 3, regulatory)
- PSMB4 (proteasome 20S subunit beta 4)
- ENTREP3 (endosomal transmembrane epsin interactor 3)
- MRPL9 (mitochondrial ribosomal protein L9)
- NSUN5 (NOP2/Sun RNA methyltransferase 5)
- MRPL55 (mitochondrial ribosomal protein L55)
- C8orf82 (chromosome 8 open reading frame 82)
- TMEM161A (transmembrane protein 161A)
- TRIM11 (tripartite motif containing 11)
- LAGE3 (L antigen family member 3)
- NAXE (NAD(P)HX epimerase)
- C1orf35 (chromosome 1 open reading frame 35)
- DAP3 (death associated protein 3)
- RPP21 (ribonuclease P subunit p21)
- MRPS24 (mitochondrial ribosomal protein S24)
- EXOSC4 (exosome component 4)
- NENF (neudesin neurotrophic factor)
- UCK2 (uridine-cytidine kinase 2)
- BOP1 (BOP1 ribosomal biogenesis factor)
- ARV1 (ARV1 fatty acid homeostasis modulator)
- TFB2M (transcription factor B2, mitochondrial)
- UFSP1 (UFM1 specific peptidase 1)
- RRS1 (regulator of ribosome synthesis 1)
- NR2C2AP (nuclear receptor 2C2 associated protein)
- SPR (sepiapterin reductase)
- TARS2 (threonyl-tRNA synthetase 2, mitochondrial)
- GLI4 (GLI family zinc finger 4)
- TYSND1 (trypsin like peroxisomal matrix peptidase 1)
- TOP1MT (DNA topoisomerase I mitochondrial)
- POLD2 (DNA polymerase delta 2, accessory subunit)
- COA6 (cytochrome c oxidase assembly factor 6)
- GLRX2 (glutaredoxin 2)
- LTAP1 (lipid transport auxiliary protein 1)
- BOLA3 (bolA family member 3)
- KRTCAP2 (keratinocyte associated protein 2)
- ACBD6 (acyl-CoA binding domain containing 6)
- PGAP2 (post-GPI attachment to proteins 2)
- NCBP2AS2 (NCBP2 antisense 2 (head to head))
- CKS1B (CDC28 protein kinase regulatory subunit 1B)
- GPAA1 (glycosylphosphatidylinositol anchor attachment 1)
- PSMD4 (proteasome 26S subunit ubiquitin receptor, non-ATPase 4)
- SHARPIN (SHANK associated RH domain interactor)
- CENPX (centromere protein X)
- DUS1L (dihydrouridine synthase 1 like)
- PRCC (proline rich mitotic checkpoint control factor)
- NDUFAF8 (NADH:ubiquinone oxidoreductase complex assembly factor 8)
- SAC3D1 (SAC3 domain containing 1)
- GPHRA (golgi pH regulator A)
- FH (fumarate hydratase)
- EIF2D (eukaryotic translation initiation factor 2D)
- RABIF (RAB interacting factor)
- TMEM187 (transmembrane protein 187)
- MRPL12 (mitochondrial ribosomal protein L12)
- TSEN54 (tRNA splicing endonuclease subunit 54)
- ETV2 (ETS variant transcription factor 2)
- PYCR2 (pyrroline-5-carboxylate reductase 2)
- POP7 (POP7 ribonuclease P/MRP subunit)
- B4GALT3 (beta-1,4-galactosyltransferase 3)
- HAX1 (HCLS1 associated protein X-1)
- LRRC45 (leucine rich repeat containing 45)
- DCST1 (DC-STAMP domain containing 1)
- ANKRD16 (ankyrin repeat domain 16)
- RBM34 (RNA binding motif protein 34)
- PYCR3 (pyrroline-5-carboxylate reductase 3)
- MTX1 (metaxin 1)
- OXLD1 (oxidoreductase like domain containing 1)
- JTB (jumping translocation breakpoint)
- SLC50A1 (solute carrier family 50 member 1)
- MTERF3 (mitochondrial transcription termination factor 3)
- MRPL58 (mitochondrial ribosomal protein L58)
- HGH1 (HGH1 cochaperone)
- BOLA1 (bolA family member 1)
- TRIM39-RPP21 (TRIM39-RPP21 readthrough)
- MRPL36 (mitochondrial ribosomal protein L36)
- DUSP12 (dual specificity phosphatase 12)
- MRPS12 (mitochondrial ribosomal protein S12)
- ANAPC11 (anaphase promoting complex subunit 11)
- SCAMP3 (secretory carrier membrane protein 3)
- FSAF1 (40S small subunit processome assembly factor 1)
- TIGD5 (tigger transposable element derived 5)
- LAMTOR2 (late endosomal/lysosomal adaptor, MAPK and MTOR activator 2)
- RPP25L (ribonuclease P/MRP subunit p25 like)
- MRPL24 (mitochondrial ribosomal protein L24)
- ATP5MF-PTCD1 (ATP5MF-PTCD1 readthrough)
- EXOSC5 (exosome component 5)
- METTL23 (methyltransferase 23, arginine)
- ZP3 (zona pellucida glycoprotein 3)

Gene set: LINC01703
